Organism: Mus musculus
Source: Enrichr library MGI Mammalian Phenotype 2017
Set type: genes associated with a phenotype

Genes (64):
a ACSM2A Aprt Aqp2 Ash1l Asprv1 Atp7a Bckdk Bcl7a C8ORF44-SGK3 Cbs Celsr1 Cidea Clps Ctnnb1 CTSV Cyp7b1 Dbnl Dsg4 Eda Edar Edaradd Efemp1 Egfr Elovl3
Far2 Fgf7 Foxe1 Foxq1 Gnas Gsdma3 Hoxb8 Hr Hyal3 Kcnn2 Krt71 Krtap17-1 Lrig2 Lrp4 Lrp6 Lum Mdp1 Nacc2 Otc Ggt1 Pkp3 Plxnb3 Prss8 Ptpn6 Rab24
Cabp1 Sharpin Slc44a1 Slc46a1 Slc46a3 Slc6a19 Sptssb Tal1 Tmem79 Tuft1 Tyr Ube2b Wfdc18 Zdhhc21

Gene list: MP:0001510 abnormal coat appearance
